Organism: Mus musculus
Source: MSigDB 2026.2.Mm, GO biological process

Members (208):
Abcd1, Acat1, Acot2, Acot7, Actn3, Ada, Adpgk, Aldoa, Aldoart2, Aldob, Aldoc, Alpi, Ampd3, Aox1, App, Arl2, Arnt, Art2b, Bcl2l13, Bpgm, Cant1, Cbfa2t3, Cda, Cnp, Col6a1,
Dctpp1, Ddit4, Dnph1, Dpyd, Dpys, Dut, Eif6, Eno1, Eno2, Eno3, Eno4, Enpp1, Enpp5, Entpd1, Entpd2, Entpd3, Entpd4, Entpd5, Entpd6, Entpd7, Entpd8, Ep300, Esrrb, Fabp1, Fbp1,
Fhit, Fitm2, Fkrp, Flcn, Foxk1, Foxk2, Gale, Galk1, Galt, Gapdh, Gapdhrt, Gapdhrt2, Gapdhs, Gck, Gda, Git1, Gm45837, Gmpr2, Gnat1, Gpd1, Gpi1, Gpr87, Hdac4, Hddc2, Hif1a,
Hint1, Hk1, Hk2, Hk3, Hkdc1, Hprt1, Hspa12a, Htr2a, Ier3, Ifng, Igf1, Il3, Ins1, Ins2, Insr, Itpa, Jmjd8, Khk, Lipa, Mfsd8, Mir1a-1, Mir1a-2, Mlst8, Mlxipl, Mlycd,
Mmut, Mpi, Mtch2, Mtor, Mttp, Myc, Myog, Ncf1, Ncf2, Ncor1, Nme1, Nnmt, Nt5c, Nt5c1a, Nt5c1b, Nt5c2, Nt5c3, Nt5e, Nt5el, Nt5m, Nudt10, Nudt11, Nudt12, Nudt15, Nudt16,
Nudt17, Nudt18, Nudt19, Nudt3, Nudt4, Nudt5, Nudt7, Nudt8, Nudt9, Nupr1, Ogt, P2rx7, Pank4, Parp14, Pde10a, Pde1a, Pde4a, Pde4b, Pde4c, Pde4d, Pde5a, Pde7a, Pde7b, Pde8a, Pde8b,
Pde9a, Pfkfb1, Pfkfb2, Pfkfb3, Pfkfb4, Pfkl, Pfkm, Pfkp, Pgam1, Pgam2, Pgk1, Pgk2, Pklr, Pkm, Pnp, Ppara, Ppargc1a, Ppp2ca, Prkaa1, Prkaa2, Prkaca, Prkag1, Prkag2, Prkag3, Prxl2c,
Psen1, Ran, Rasl2-9, Rptor, Samhd1, Sarm1, Sirt6, Slc2a6, Slc4a1, Slc4a4, Src, Stat3, Tigar, Tkfc, Tpi1, Trex1, Trim63, Tymp, Uchl1, Ucp2, Uox, Upb1, Upp1, Upp2, Urad,
Urah, Vcp, Vnn1, Xdh, Xpo4, Yap1, Zbtb20, Zbtb7a

Gene set: GOBP_NUCLEOSIDE_PHOSPHATE_CATABOLIC_PROCESS
nucleoside phosphate catabolic process
Exact source: GO:1901292
